Transcription factor: ZNF331 (zinc finger protein 331)
Species: Homo sapiens
Database: ChEA3 tissue library, liver
Content: genes co-expressed with the factor in samples of this tissue

Co-expressed genes (300):
RP11-1084J3.3, AC018442.1, BCAM, ZNF577, QRICH2, SFSWAP, PARD3B, SEMA6C, ZSCAN18, AC093850.1, SAFB2, CTC-471F3.5, NKD1, NR4A3, AC017028.1, PHLDB3, ACP4, IFITM10, RPS20P1, GNG4, DHX34, CCT7P2, PMFBP1, DENND4B, SAFB,
PLPPR1, ZDHHC11, RP11-21C4.4, RP11-599B13.9, NXPH3, AC007386.3, PABPC1, YBX1P8, IL17A, RP11-759A9.2, PEG3, EGFL8, TLX1, NIP7P2, PHB1P6, FRRS1L, AC012066.1, BNIP3P27, ZNF548, TCF7, RELN, AKAP8L, CLASRP, RBM33, ZNF704,
AC007041.2, UTRN, ALOX12B, CTD-2535L24.2, FNBP4, PTP4A3, RP1-96H9.5, NFAT5, MID1, BRD4, ERF, TPM3P9, SNAP91, TPT1P8, PI4KAP1, RP11-546M4.1, FAM3B, RP11-520B13.8, VWCE, RP11-792A8.1, FLVCR1, SPDYE4, EP400, ROCK2, HDAC5,
AC013410.1, CTA-313A17.2, PPP2R3B, FBXO46, AC005488.11, BRAF, TNRC18, RP11-290L7.3, RPL23AP29, LUC7L3, TPM3P7, USP36, MTCO1P30, TTLL4, TAS2R39, BAZ2B, GS1-124K5.9, WHRN, TMEM252, RP11-263I1.1, GTF3AP5, CT45A9, RP11-107C10.1, SETP21, RP13-254B10.1,
CREBBP, ANKRD11, ALDH7A1P2, ATXN2, CRTC2, PPATP1, IFNWP15, SPCS2P3, OR1L6, RP4-669B10.6, RP11-777B9.5, HYDIN2, THAP12P4, RP11-50B3.1, HMGN1P12, MTHFD2P6, AC073150.6, RP11-174O3.4, KRTAP10-1, PDCL3P5, DDX3P2, HMGN1P28, ZNF781, MKRN5P, NPIPB3,
ILF3, DOT1L, RPL7P14, VPS54, NOP53, UGT1A12P, GAPDHP47, JUND, RPL23AP35, RP11-731D1.3, CTAGE12P, RPS3P7, CNOT3, RP11-159H10.1, VDAC1P13, AC138645.2, SEPTIN10P1, ZNF875, ZIM2, RP11-109M19.4, FGF20, MYO9B, IRS1, SRRT, ASB9P1,
AC073109.2, CHD7, EEF1A1P5, FREM1, INO80D, ZHX2, WDR27, ASXL1, SALL4, AC006960.5, RP11-109L13.5, RP11-374M1.10, ROBO1, POGZ, RP11-435F13.2, RIMKLBP1, PLEKHG2, RBM28, CEACAM19, RP11-525G12.1, ZNF445, CTB-79E8.3, PGM5P2, ZNF233, PTOV1,
RPL12P10, RPL6P2, OR7E43P, ZNF783, AC009948.7, SKINT1L, BTG2, PPP2R2DP1, CTBP2P7, MORF4L1P5, ZCCHC14, KCNJ14, SP6, MYH7B, DRC11, RPL5P7, RP11-393N21.1, CRHR2, IGFBP1, RP11-74E24.2, INTS3, HDAC4, NPIPB5, DDAH2, HRC,
PPP1R12C, MAP4K4, LIX1, RPL23AP90, P2RY11, RP11-22B23.1, KRTAP7-1, ZNF853, RPS6P22, RP11-120B7.1, ZNF514, ZNF705D, SNTG1, CTC-559E9.9, AC104058.1, RHBDL3, IRF2BP2, COX5BP3, AC009977.1, RP3-522D1.2, RNF122, AC018892.9, MTCO1P31, MAU2, SDHDP2,
PIRT, RP11-674I16.1, GEM, RP5-972B16.2, NOTUM, AP000347.2, OR5AW1P, PLA2G6, NT5C1B-RDH14, DNAJC2, SOX13, ZBTB10, RILPL1, AC009303.3, GATAD2B, RP11-383J24.2, ENPP7P14, KMT2E, ZNF84, MEF2D, RSRC2, SLC29A4, PTGDR2, KCNU1, RP11-30B1.1,
PDE4D, ZNF135, NPIPA1, RPL5P16, INAFM1, POLRMT, RP11-142I2.1, CTC-563A5.4, GJA1P1, POU2F1, RP11-47I22.4, CTC-398G3.6, RP11-536C10.3, SGCE, RP11-241F15.5, HABP4, BAHCC1, FST, ATAD2, KCTD9P5, RP11-995C19.2, SPATA31D5P, SPIRE2, RP11-365D9.1, ZNF251,
AC006355.3, SPIDR, PTGER1, CPNE1, RP11-346C16.2, CDK13, RPL34P27, RING1, RSPH6A, PTMAP1, MARK4, AC017079.3, ZNF507, RPL7AP15, LEF1, RP3-400B16.2, ARF1P2, CCDC162P, RP11-1166P10.7, BRD9, PI4KAP2, RP11-293G6__B.8, RNF216, IL3RA, AC004945.1
